Organism: Macaca mulatta
Source: Gene Ontology annotations
Aspect: biological process
Evidence codes: IBA biological aspect of ancestor; IEA electronic annotation

Genes annotated directly (3):
- ARF6 (ADP ribosylation factor 6): involved in, IEA; IBA
- PPFIA2 (PTPRF interacting protein alpha 2): involved in, IEA
- FMR1 (Fragile X messenger ribonucleoprotein 1): involved in, IEA

Further genes annotated to more specific terms (19):
RELN CAPRIN2 PTPRS PAFAH1B1 SHANK3 GPRASP3 DLG5 CAMK1 NGEF EFNA1 PSEN1 CUX2 CAPRIN1 NLGN1 C3H21orf91 LLPH FOXO6 DBN1 NEURL1

GO term: regulation of dendritic spine development
Any process that modulates the rate, frequency, or extent of dendritic spine development, the process whose specific outcome is the progression of the dendritic spine over time, from its formation to the mature structure.
Identifier: GO:0060998
Parent terms: is a regulation of developmental process
Regulates: regulates dendritic spine development
Child terms with annotated genes: positive regulation of dendritic spine development (16); negative regulation of dendritic spine development (4)
